RPIA (Homo sapiens): relations recorded in curated interaction databases

RPIA interacts with ATPAF2 (IntAct/BioGRID) [PMID 25416956, 25910212, 32296183]; AURKA (IntAct/BioGRID) [PMID 26186194, 28514442]; BCAR1 (BioGRID) [PMID 33001583]; C14orf119 (IntAct/BioGRID) [PMID 32296183]; CARM1 (BioGRID) [PMID 33961781]; CELF1 (BioGRID) [PMID 35831314]; CENPP (IntAct/BioGRID) [PMID 25416956, 32296183]; CFTR (IntAct) [PMID 36012204]; DAG1 (IntAct) [PMID 30914516]; DDIT4L (IntAct/BioGRID) [PMID 32296183]; DDX39A (BioGRID) [PMID 32393512]; DHH (IntAct/BioGRID) [PMID 28514442, 33961781]; DUSP3 (BioGRID) [PMID 27432908]; ELAVL1 (BioGRID) [PMID 19322201]; ENG (IntAct/BioGRID) [PMID 31540324]; ERP44 (IntAct/BioGRID) [PMID 28514442]; FANCD2 (BioGRID) [PMID 31180492]; FOXP2 (IntAct/BioGRID) [PMID 24722188, 25416956]; FXR1 (IntAct/BioGRID) [PMID 21653829]; FXR2 (IntAct/BioGRID/HPRD) [PMID 16189514]; GMPS (BioGRID) [PMID 26344197]; GORASP2 (IntAct/BioGRID) [PMID 21516116, 25416956, 29892012, 32296183]; HSCB (IntAct/BioGRID) [PMID 28380382]; HSPB8 (IntAct/BioGRID) [PMID 32296183]; IVNS1ABP (BioGRID) [PMID 33961781].
RPIA interacts with KDM6B (BioGRID) [PMID 30224337]; LHPP (BioGRID) [PMID 33961781]; LNX1 (IntAct/BioGRID/HPRD) [PMID 16189514, 29892012, 32296183]; MAPT (IntAct) [PMID 35063084]; MARK4 (IntAct/BioGRID) [PMID 28514442]; MMAB (BioGRID) [PMID 33961781]; MOV10 (BioGRID) [PMID 22658674]; NIF3L1 (IntAct/BioGRID) [PMID 16189514]; NOTCH2NLA (BioGRID) [PMID 33961781]; NTAQ1 (IntAct/BioGRID/HPRD) [PMID 16189514, 25416956, 31515488, 32296183]; NUDCD1 (IntAct) [PMID 29021621]; NXF1 (BioGRID) [PMID 22658674]; PAICS (BioGRID) [PMID 26344197]; PCMT1 (IntAct/BioGRID) [PMID 25416956, 26186194, 28514442, 32296183, 33961781]; PEPD (BioGRID) [PMID 26344197]; PGRMC2 (HPRD) [PMID 16189514]; PICK1 (IntAct/BioGRID) [PMID 32296183]; POTEE (BioGRID) [PMID 33961781]; PSMD10 (BioGRID) [PMID 33961781]; PTPN11 (IntAct/BioGRID) [PMID 21516116, 25416956]; RNF208 (IntAct/BioGRID) [PMID 25416956]; RPE (BioGRID) [PMID 26344197]; SDCBP (IntAct/BioGRID) [PMID 32296183]; ST8SIA1 (IntAct/BioGRID) [PMID 26186194, 28514442]; STK16 (IntAct/BioGRID/HPRD) [PMID 16189514, 25416956].
RPIA interacts with TIFAB (IntAct) [PMID 32101751]; TKT (BioGRID) [PMID 26344197]; TRIM67 (BioGRID) [PMID 36215168]; TRPV5 (IntAct/BioGRID) [PMID 26186194, 28514442]; TXN2 (IntAct/BioGRID) [PMID 25416956, 32296183]; TXNRD1 (BioGRID) [PMID 26344197]; VTA1 (IntAct/BioGRID/HPRD) [PMID 16189514]; WDR5B (IntAct/BioGRID) [PMID 28514442, 33961781]; ZRANB1 (BioGRID) [PMID 33853758].